mouse liver males only
Homo sapiens, Enrichr library Enrichr Users Contributed Lists 2020

Set type: gene lists contributed by users
Resource: https://maayanlab.cloud/Enrichr

Genes (588):
PPOX, ANO1, DST, HCFC1R1, PRELP, MRPL47, A1CF, CLEC16A, ZMAT1, ITGA9, CCNY, STK11, CHP1, GRAMD1A, UQCR11, ADAM9, CLSTN3, C3AR1, ATP13A3, PPA2, ATP9A, NUDT22, SLC30A3, CBL, HEMK2,
EBP, TSC2, PSKH1, PARVA, BOLA3, USP9X, SDHD, FZD4, PEAK1, ERMP1, TTPA, AGO2, PCBD1, LCORL, SMDT1, TTYH3, PPDPF, DSE, COMMD1, GABRB3, FOXN3, EIF4EBP2, ARHGAP17, BPTF, ARHGEF12,
RPAIN, OBP2A, MEN1, CSNK2A3, UQCR10, PTDSS2, HECTD1, ARFGEF2, CCDC32, PTPRM, S100A1, TBC1D16, MTR, AXL, NDUFA6, ANKRD23, IRF3, NARF, HTT, IL6ST, DCPS, USP32, HOOK1, GSTM4, CREBBP,
ABCG1, JUND, TECR, ROBO2, ARSB, COX6C, PSMA4, CDC42BPB, UQCRH, CKS2, NDUFS4, ARAP2, EMILIN1, TEAD3, SEMA3E, GCLM, OTUD7B, CMKLR1, SREK1, DOCK1, MON2, CLPP, ITGB3BP, SMN2, KIF16B,
EXOC6, SLC23A2, SRRD, PUM1, LCLAT1, TLK1, SOCS3, CTAGE8, COG1, TSLIG3C, SH2D4A, TEAD1, EIF4G1, C1QTNF1, MAP3K15, GATAD2B, GNL2, CCDC93, RIOK3, TBL1Y, LAMTOR4, TPI1, PSTK, MYO1C, GAB2,
ALKBH7, COG5, GAMT, FBXO38, OARD1, SLC16A5, ERC1, ATP6V1A, CHCHD1, GNB2, SIRT5, TIMP3, AREL1, RYBP, SRCAP, UBN1, CNR2, RASAL2, DENND4C, GSTM2, AMIGO3, ITPRIPL2, WDR4, PAPLN, MTMR9,
VPS13B, KIF1C, ALG10, RANBP3, SPTAN1, CD300A, MRPS17, ENTPD8, TCF7L2, PCYT1A, PLEKHO2, TM7SF2, DHX38, CLCN5, TOMM22, FAM168A, PRPF38B, IGF2R, MAP3K7, HNRNPA0, NSDHL, PLEKHA6, ATP2C1, OBP2B, PNN,
ANKRD28, BCL7A, FKBP9, TIPE1, TMEM131, CDK16, TXNIP, CXCL2, METTL16, VPS72, HK1, TLR4, WDFY3, ANKRD49, FRS2, ACAD11, AVL9, ZZEF1, C1GALT1, ATP2B1, RAP1BL, RAB31, OSGEP, IFT122, AKAP9,
TNKS, VCL, NR2F6, DPP8, BET1, SNRPD2, ARHGAP31, UQCRHL, CTAGE9, G6PC3, CYFIP1, DAAM1, JOSD2, CD83, VAMP5, ARHGAP19, UNC13B, PJA2, TRRAP, CRIM1, PRPF40B, WDFY2, PSMB6, ZBTB48, NDUFA11,
UNK, RAPGEF5, ITPKB, ARF5, MAN1C1, PDE6D, TOLLIP, RASSF8, TRAF7, PPP1CC, SRSF5, ATP6V0D2, DEPDC5, DIP2B, PRRC2C, IPO7, RIC1, NTN1, E4F1, DERL3, FBXO6, ADGRL4, UBL5, PHF12, MAF,
MASP1, LCP1, RPL26, NID1, MIA3, FXYD1, AP1G1, WDR7, PPIF, COX7B, HIPK2, CORO1C, EMILIN2, PPP4C, IFFO1, GAB4, CCDC159, ZYG11B, RBM47, HMGN2, LARP4B, SIK2, ANKFY1, PDPK2P, SFT2D2,
SHROOM1, RPS15, SLIRP, SNAPC4, ATP7A, UBE3C, TTC13, CTIF, GPAM, RPP25L, MAP3K14, HSD17B4, NOP10, CEP128, NDUFA13, THBS1, SLCO2A1, POLR2A, SUB1, ADRM1, PDPK1, SNTB1, NUP98, LGMN, EPB41,
ABCA6, UBR5, HEATR5A, OTUD3, SLFN5, AGTRAP, NLN, VPS35, SCARB2, TBL1X, PSAP, KCTD17, TLR8, PIEZO1, MTMR6, ABCB4, VPS33A, LRP3, ABCA5, CHP2, GNAQ, NDUFS8, MED30, GLG1, CSF1R,
RELA, RMND5B, TMEM141, RING1, EWSR1, SLC12A2, ILF2, COPS6, ALG10B, MRPS11, LIMA1, SF3A2, ATM, CTAGE1, FBXO9, EXOSC8, ARL5A, ABCC4, SLC17A5, COL12A1, HMOX1, ITPR2, ATF7IP, SNAP23, PCDH12,
RPL26L1, BDNF, TOMM5, AAK1, AQP4, OGDH, GNS, PFDN1, ZCCHC7, ATP9B, MYOF, ITGB1, NEDD4, FUS, SLC43A2, ITGA1, ATP6V0A2, MYG1, SLC26A2, FKBP2, HINT2, NIPAL1, ACSS2, UTRN, UNC119,
SAFB2, WNK4, NDUFB7, PRRC2B, MAPK1, NCOA3, SIRPA, SSNA1, RPS19BP1, SSH2, RAP1B, USP12, F8, GPR65, DPM2, KBTBD2, ATRNL1, TACC1, NDOR1, TMEM260, STK17B, GALNT1, NR2C2, ZSCAN26, RAPGEF1,
TNS3, NDUFA2, HMCN1, ALKBH3, SPG11, PLCL2, MRGBP, CAPZA2, FBXW11, DGKQ, SIRT7, POLR3B, GSTM3, USP6, ICMT, PIK3AP1, SLC40A1, TAPT1, SHARPIN, TGFBRAP1, SNRK, TBXAS1, PSME4, FAH, SYNE3,
ADGRE2, CENPV, MAGOH, CETN2, MRPL14, NAA10, DENND6A, EEF2, PPARA, ARHGEF11, SOAT1, CNPY2, BTBD7, CLMN, CS, SMNDC1, BTBD9, TMIE, AMOTL1, MIA2, COMMD9, SMPDL3A, TJP1, RNF19B, PPARG,
LMBRD1, RDH11, ANKRD10, QPRT, MAP4K5, HPSE, TLR7, COPA, ARAF, TAF9, SORBS1, XDH, SDHAF4, ETHE1, PTPN11, ITGAM, SLC9A9, CDO1, APOC4, EPG5, TMEM126B, DUSP12, GXYLT1, MAN1B1, METTL17,
DPY19L3, ACSS3, MALSU1, ISOC1, TARBP2, KLF7, EXOC6B, ABCA9, CPT1A, LRP6, SPEN, SNX24, KIF13A, CDH5, CYBB, TMEM218, TST, CCDC152, CTAGE15, MTCL2, RNF214, DCAF10, LSM14B, DNASE1L3, BBIP1,
CMTM4, JAK1, POMP, MAPRE3, CD84, MRC1, NDUFA5, COMMD5, IQGAP1, CUL4B, DHX9, RGL1, SMN1, ABCC2, PAPSS2, CLK2, TMEM238, MARF1, GATAD1, XPNPEP3, ISG15, ARL5B, NPLOC4, OPLAH, GPATCH2L,
ALS2CL, F5, SMCR8, RELN, LEAP2, MAPK8IP3, RPL27A, CSNK2A1, UNC5B, NDUFA7, ANKRD24, LCP2, TLN2, LSM2, TULP4, NISCH, NADK2, TMEM242, UBXN1, CCDC85C, TM9SF3, PPP4R1, CTTNBP2NL, DIP2C, SLC15A3,
CXCL1, PDPR, MYO10, TRIM7, ADGRE5, IPO8, TTC4, AKT3, CTAGE4, ARHGAP35, CNOT1, GCAT, HACD4, KAT6A, ADCY4, KIF13B, EXOSC3, ITGA8, MAGI3, LMBRD2, PLEKHB2, TMEM263, CXCL3, BCL2L13, FUOM,
TUBGCP3, FOCAD, KIDINS220, HIP1, SDC3, GAK, NUP43, PTCH1, TANC2, CTAGE6, TBC1D1, OPA1, NR3C2
